# PC(20:1(11Z)/15:0)

Organism: Homo sapiens
Source: Harmonizome dataset HMDB Metabolites of Enzymes
Set type: metabolite
Association: protein-metabolite associations by manual literature curation
Measurement: association by literature curation

Genes (77):
PLD1 PTDSS1 PLA2G4C SGMS2 PLCD3 PLSCR5 LPCAT3 PITPNM3 ATP8A1 ATP11C ATP11B PLA2G2F LCAT PNPLA6 PLTP ARFGAP1 ATP9A PCYT1A PITPNM1 PITPNA ATP8B3 ATP8B4 PLSCR4 PLSCR2 PLA2G12A
PLA2G12B PLD2 PLA2G2C PLD4 PLSCR1 ATP10A ATP8B1 PEBP4 CHKA LPCAT1 ATP10B APOA5 MOGAT2 ATP11A PLA2G6 LYPLA2 LRAT PITPNB PLA2G5 CLC PLA2G2D PLA2G4A PLA2G4B CHPT1 PITPNM2
LYPLA1 ATP8B2 CEPT1 PLA2G15 PLSCR3 PLA2G4D PLD3 ATP8A2 PEMT ABCB4 PLD6 LPCAT2 PEBP1 PCTP PLA2G3 PLA2G4E PCYT1B PLA2G4F ATP10D PLA2G2E BDH1 SCGB1A1 SGMS1 PLA2G10 PLA2G1B
PLA2G2A PLB1

Link: http://www.hmdb.ca/metabolites/HMDB08297
